Disease: acute retinal necrosis syndrome
Species: Xenopus tropicalis
Database: Alliance of Genome Resources disease annotations
Description: Mild to fulminant necrotizing vaso-occlusive retinitis associated with a high incidence of retinal detachment and poor vision outcome.
Identifier: DOID:3611
Synonyms: acute retinal necroses; acute retinal necrosis
Parent terms: is a retinitis
Evidence codes: IEA electronic annotation

Associated genes (3):
- ifng (interferon gamma): marker via orthology, IEA based on IFNG (Hsa)
- mhc1-uaa (major histocompatibility complex, class I, UA alpha chain): implicated via orthology, IEA based on HLA-B (Hsa)
- mhc1-uca (major histocompatibility complex, class 1, UC alpha chain): implicated via orthology, IEA based on HLA-B (Hsa)
